Organism: Drosophila melanogaster
Source: Gene Ontology annotations
Aspect: molecular function
Evidence codes: IBA biological aspect of ancestor; IDA direct assay; IEA electronic annotation

Genes annotated directly (1):
- DhpD: enables, IDA PMID:19567870; IEA; IBA

GO term: guanine deaminase activity
Catalysis of the reaction: guanine + H2O + H+ = xanthine + NH4+.
Identifier: GO:0008892
Parent terms: is a hydrolase activity, acting on carbon-nitrogen (but not peptide) bonds, in cyclic amidines; is a deaminase activity
